Transcription factor: ZNF576 (zinc finger protein 576)
Species: Homo sapiens
Database: ChEA3 tissue library, osteoblast
Content: genes co-expressed with the factor in samples of this tissue

Co-expressed genes (300):
UBA52, CISD3, EDF1, PSMD9, UBALD2, WDR83OS, NDUFS7, MRPS24, SSNA1, BAG1, ELOF1, MZT2B, TSSC4, MICOS13, AURKAIP1, C19orf25, APRT, CIAO2B, HRAS, TSR2, CCDC51, POLR2J, TIMM13, RPS19BP1, PFDN2,
NDUFA11, SWSAP1, POP7, MRPL14, ZNF511, TMEM54, GFER, SLX9, LENG1, MRPS12, RPS28, TMED1, ARL6IP4, DGCR6L, C19orf53, RPS21, TRMT112, DOHH, FAU, HIGD2A, UQCC3, SNRPD3, PSMD4, RPLP1, POLR2I,
EEF1D, MRPS26, MIEN1, NFKBIB, RPLP2, MOB2, CARD19, ETFB, NDUFAF3, NDUFA8, UQCC4, RPS20, ISY1, NDUFA7, UBXN1, COX4I1, RPL38, TSR3, SNF8, ANAPC11, PSMA7, POLR2F, BCL7C, NDUFS6, MRPS11,
RPL13A, TOMM6, CCDC12, SDHB, ATOX1, NDUFS8, TMEM141, LYRM4, BAD, GAMT, MZT2A, TBCA, TIMM10, RPL12, SNRPC, MRPL43, SAP18, COX6B1, GEMIN6, NDUFB4, AC012314.1, AC012314.2, AC012314.3, AC012314.4, AC012314.5,
AC012314.6, LAMTOR2, SCNM1, MYL6B, EMC9, RPS19, BRK1, ANAPC15, MEA1, COA4, MRPL23, DNPH1, GSTP1, COX8A, RPS2, NDUFB10, ITPA, LAMTOR1, MRPL55, TMA7, LAMTOR5, FKBP2, COPE, RPP21, NDUFB8,
ZMAT5, RPL18A, ARL2, RPL36AL, GPX1, ELOB, MRPL57, NHP2, MRPL18, NEDD8, SF3B5, ISOC2, FAM174C, NUDT1, NABP2, MRPS21, SNRNP35, GUK1, NDUFA13, HSCB, CIAO2A, POLR2L, ELOC, TRAPPC5, MRPL41,
IK, MRPS28, RPS15, ATP5ME, SNRPF, ARL16, NDUFC2, UBL5, SIVA1, WDR83, PRDX5, RPL27A, RPL29, RPL34, STRA13, CRYBB2P1, CLPP, HNRNPA1L3, RPS12, RPL32, SAC3D1, COX14, BID, RPL37A, MRPL54,
COX7C, ATP5PD, LSM10, SOD1, PAM16, SELENOK, HIRIP3, COA8, CCL5, NME2, SNRPD2, SNRPD1, SCAND1, UQCRH, RRP8, SRP14, BBLN, PDCD6IPP2, GADD45GIP1, RPL30, COX6A1, BOLA2B, CMC2, UQCR11, DPM2,
NDUFB11, CCDC124, PHF5A, PSMB10, TMEM258, C12orf57, NDUFB7, FIS1, MRPL27, MRPL21, IFI27L2, WDR74, RAB5IF, UQCR10, CENPB, EMC6, MRPL16, BORCS8, ATP5F1D, RGS10, CENPM, NUDT15, EIF3K, AC131263.1, NME6,
CD320, ZNF428, ORC6, ROMO1, ZNF593, ELP5, NT5C, SPC25, PFDN6, MRPS18A, TEN1, UTP11, HINT1, UXT, PSMC3IP, MRPS33, SWI5, PYM1, EXOSC4, TCEAL3, UQCC2, ASRGL1, AP2S1, MRPS17, TCEAL2,
PHPT1, RPL17, MRPL48, NDUFA1, RND2, SMIM26, FDX2, PPCDC, PIN1, MKKS, GRAP2, RANGRF, RGS14, MFAP1, MRPL12, ATP5IF1, TFPT, NUDT14, ISG20, HINT2, RPS17, BCAS4, MRPL53, H2AC25, HSPE1,
RPL24, PDE6G, TMEM18, RPS29, LSM3, RPS2P5, XTBD1, UBE2T, NDUFA3, MIF, CCDC167, RNF7, SNRPG, METTL26, NAA38, MAIP1, SDHAF1, DCXR, DPY30, RPS25, USE1, TMEM11, EMC4, HSBP1, S100A13
